platelet alpha granule
Gallus gallus, Gene Ontology annotations

A secretory organelle found in blood platelets, which is unique in that it exhibits further compartmentalization and acquires its protein content via two distinct mechanisms: (1) biosynthesis predominantly at the megakaryocyte (MK) level (with some vestigial platelet synthesis) (e.g. platelet factor 4) and (2) endocytosis and pinocytosis at both the MK and circulating platelet levels (e.g. fibrinogen (Fg) and IgG).

Identifier: GO:0031091
Synonyms: platelet alpha-granule
Parent terms: is a secretory granule
Aspect: cellular component
Evidence codes: IBA biological aspect of ancestor; IEA electronic annotation

Genes annotated directly (1):
- F5 (coagulation factor V): is active in, IBA | located in, IEA

Genes annotated directly: located in, IEA (6):
- FGB (fibrinogen beta chain)
- MMRN1 (multimerin 1)
- THBS1 (thrombospondin 1)
- THBS2 (thrombospondin 2)
- FGG (fibrinogen gamma chain)
- VPS33B (VPS33B late endosome and lysosome associated)
